# Human papillomavirus 151 putative E7 product (gene: E7)

Organism: Homo sapiens
Source: Enrichr library Virus-Host PPI P-HIPSTer 2020
Set type: human proteins that interact, or are predicted to interact, with a virus or viral protein
Resource: http://phipster.org/

Genes (28):
STAT3, VCAM1, STAT1, GRB2, PFAS, ELAVL1, EZR, SMAD3, SUMO1, PCBP2, IGF2BP1, RAD23B, FN1, SQSTM1, UBC, SRC, HNRNPK, ARHGEF4, BRCA1, EGFR, DPPA5, VARS1, MSN, UBD, ZNF883,
SUMO2, PCBP1, ITGA4
